# HTRA3

Organism: Homo sapiens
Source: miEAA, miRTarBase mature

microRNAs (2):
- hsa-miR-124-3p
- hsa-miR-335-5p
